# CLK4 (CDC like kinase 4)

Organism: Homo sapiens
Source: KEA3, PhosphoSitePlus 2021 library
Content: substrates from PhosphoSitePlus

Substrates (1):
- ABL1 (ABL proto-oncogene 1, non-receptor tyrosine kinase)
